Organism: Aspergillus nidulans FGSC A4
Source: Gene Ontology annotations
Aspect: molecular function
Evidence codes: IBA biological aspect of ancestor; IEA electronic annotation

Genes annotated directly (2):
- ANIA_01357 (choline-phosphate cytidylyltransferase): enables, IBA
- npc2: enables, IEA

GO term: phosphatidylcholine binding
Binding to a phosphatidylcholine, a glycophospholipid in which a phosphatidyl group is esterified to the hydroxyl group of choline.
Identifier: GO:0031210
Parent terms: is a phospholipid binding; is a cation binding; is a quaternary ammonium group binding
